Organism: Homo sapiens
Source: miEAA, miRTarBase mature

microRNAs (28):
hsa-miR-3972, hsa-miR-4423-5p, hsa-miR-8055, hsa-miR-5691, hsa-miR-367-5p, hsa-miR-3672, hsa-miR-1267, hsa-miR-129-5p, hsa-miR-504-3p, hsa-miR-5698, hsa-miR-122-5p, hsa-miR-3135b, hsa-miR-524-5p, hsa-miR-210-3p, hsa-miR-143-5p, hsa-miR-3194-3p, hsa-miR-6805-3p, hsa-miR-4755-3p, hsa-miR-1202, hsa-miR-431-5p, hsa-miR-744-3p, hsa-miR-6501-5p, hsa-miR-6864-3p, hsa-miR-4430, hsa-miR-3652,
hsa-miR-1264, hsa-miR-520d-5p, hsa-miR-5006-5p

microRNA set: PTPN2
